# ZNF548 (zinc finger protein 548)

Organism: Homo sapiens
Source: ChEA3 tissue library, retina
Content: genes co-expressed with the factor in samples of this tissue

Co-expressed genes (300):
ZNF677, ZNF226, ZNF431, ZNF766, ZNF793, CTD-2554C21.2, ZNF566, ZNF8, FAM227A, ZNF761, ZNF585A, RP11-722G7.1, ZNF610, ZNF440, NDUFAF5, ZNF527, ZNF826P, ZFP82, AC068279.3, ZNF157, ZNF419, ZNF529, ALG13, ZNF439, SGSM1,
ZNF542P, ZNF285, ZNF345, ZNF549, ZNF667, SOCS7, ZNF286B, RP11-797H7.1, ZNF493, TEKT3, NUDT10, RPL23AP82, ZNF665, LINC02210, PXYLP1, ARL10, ZNF681, RP3-449O17.1, PARP11, FBXL20, ZNF83, ZNF334, BMS1P1, ZNF382, ZNF70,
PRRG3, CCDC144BP, ZNF223, ZNF611, TRIM66, IGSF22, GSTM2, EYA3, ANKRD20A4P, ZNF74, C16orf78, CSMD2, ZNF614, NTRK3, ZNF506, ZNF17, GALC, PTCHD1, MTND5P19, ZNF554, ARMCX4, NR1H4, MTND5P12, RAB6C-AS1, DAB1,
ZNF675, ACSBG2, TUBGCP5, ZNF814, MTND5P29, MTND4P23, RPL23AP66, ZNF630, PIGA, RFX2, SNX29P2, ARL17A, FAM9A, NKAP, GABRA2, MTND2P15, XKR4, MTCYBP11, TRPV6, AKAP4, ZNF649, SLC7A9, ZNF224, RP1-130L23.1, MMAA,
CDNF, FOXI2, ITPRID1, KRT42P, RAB9B, RNF152, AC073072.6, ZFP28, ZNF234, CACNA1A, DUSP18, FAM227B, ASH2L, MTND4P27, TRIM72, MTCYBP3, GAGE1, ADGRG5, PATE3, SMG1P7, DUOX1, RP11-15B24.5, TCAM1P, PTGR3, IRAK1BP1,
ZNF383, TRPC6P1, ZNF546, GSDMB, CTC-258N23.3, HMGN5, FAM106A, MTCO3P42, BPIFA3, AL121578.7, DAO, TBX21, ZNF587, DMC1, MTCO1P1, CTD-2542C24.14, AKR1B10P2, ZNF160, ZC4H2, LRRC37A11P, LL22NC03-80A10.11, ZBTB8A, DEFB108A, LY6G5C, RP11-12A20.7,
FPGT-TNNI3K, RPL21P135, MTCO2P27, ADAM2, SRRM1P3, HNRNPA3P11, ADIPOQ, ANKEF1, KIR2DL1, MTND5P7, OR2T7, AC115115.4, MC2R, BCLAF3, CRIPAK, ZNF585B, OR4K3, SLC28A2, SLC15A1, TPM4P1, LOXHD1, GTF2H5, SSX2B, MTND5P11, EFHC1,
ZNF445, MGAT4C, MTND6P15, PABIR3, S100A7A, RP11-353N4.5, CEP76, SLC15A5, DNAJB7, AC092933.4, SLC44A3-AS1, RP11-1109M24.14, MTND2P33, HSH2D, EPB41L4A, TMPRSS15, CTD-3105H18.14, RP11-461G12.2, UGT3A1, POU2AF1, MARK2P4, MTND3P3, HSD3B1, LPO, RP11-17M15.2,
KYNUP3, RP11-452D2.2, ZNF971P, MUC5AC, EIF4ENIF1, ABI2, CHMP1B2P, ZNF441, PDZD9, SPMIP8, TRAPPC3L, GRAP2, USP17L15, RYR3, MTND2P24, CDC27P3, CARD14, ACSM3, COG6, NFAM1, MTATP8P1, MTND3P2, CRTAM, GOLGA6L2, OR7A10,
MUC2, AC009299.4, DEFB129, GEMIN6, GPR156, TERB1, PRKAR1AP1, AC140725.7, ZNF571, PON3, HNRNPA1P73, HMGB3P18, MTCO3P5, ZNF66, SLC36A3, SLC9B1P3, PIPSL, HERC2P5, RP11-548K12.2, HERC2P8, SCUBE2, ZNF519, POTEI, MCPH1, GOLGA6L1,
SFT2D3, GOLGA8IP, FAM221B, FAM124B, AC093166.3, BTNL8, UOX, AC004381.8, TNNI3, MS4A1, LILRB5, IQCF1, CYP2G1P, CTD-2613O8.1, ZNF347, RP11-492D6.3, CTD-2132H18.5, MTCO3P31, CYP3A43, LECT2, MTND2P21, RABL2B, GGT5, DMBT1L1, SCGB2A2,
MTCO1P9, OR7E62P, GTF2IP7, CSTL1, DNAAF1, GRIN2B, MTND1P11, RP11-652G5.1, MTND1P35, GPR139, RP11-15J23.1, NBPF6, HNRNPA3P4, ZAN, CFAP97D1, MTND2P39, HSPD1P3, RP11-629F19.1, RP11-16E18.1, WDR72, CYP4F30P, GSG1L, KLF8, GGT3P, OR10K2
